# KLF3 (KLF transcription factor 3)

Organism: Homo sapiens
Source: ChEA3 tissue library, retina
Content: genes co-expressed with the factor in samples of this tissue

Co-expressed genes (300):
TUT7, AGFG1, PCMTD1, ZBTB10, MOB3B, PTPRG, PLXNC1, CREB1, IKZF2, ADGRL2, ZBTB41, ZC3H12C, MON2, TFDP2, KIT, EPC2, SENP7, MAN1A1, FILIP1, FOXP2, PHF20L1, DENND4C, TNKS, ARHGEF26, UBXN7,
PHIP, SSBP2, UBR5, LGR4, INTS8, USP47, PGAP1, TDRD6, SREK1, MED23, SOS2, MED13L, NSD3, STON1, FCHO2, NPY1R, ZKSCAN1, PLEKHA1, DENND11, EMSY, SORCS1, LHX9, FAM13B, CHL1, C9orf72,
TTC21B, MAP3K7, MEIS1, HECTD2, MSL2, STOX2, ZFYVE16, FBXO30, RFX3, NHLRC3, SNX13, NKTR, VPS8, RSBN1, KDM3A, CNOT6L, KALRN, N4BP2L2, SF3B1, SP3, GLI3, PURG, DLL1, CBLB, TRDMT1,
ZEB2, ZNF704, PDS5B, CSRNP3, ZNF117, TRIM33, PAN3, LZTFL1, SNCAIP, ZNF84, AIF1L, GTF2IRD2B, SESTD1, FOXN3, NFIL3, FAM117B, DCAF16, ZNF292, SOX4, ZNF654, REV1, TRIM71, SEMA5A, NEUROG2, CELF2,
TUT4, POU3F2, PCF11, ZEB1, CCNT2, MARCHF6, MAGI1, TTLL7, PUM1, BHLHE22, RGS17, NAA16, AGO4, WDFY3, USP6NL, ZNF197, RBPJ, UBXN2B, DMTF1, RORB, RC3H2, MOB1B, HDAC4, P2RY12, KDM5A,
ILDR2, KANSL1L, CLK1, TTC14, CCDC14, IPMK, TMTC2, ZC3H13, GPM6A, CREBZF, RB1CC1, PCM1, SPAG17, MAPK8, TIA1, TRIM24, RNF38, LRP6, P2RY1, CSRP2, KMT5B, BEND7, LRRTM3, MED28, PLEKHG1,
ZNF655, HP1BP3, KRIT1, BMPR2, RIPOR2, KCNMB4, VPS54, SOS1, NIPBL, INO80D, NWD2, OGA, DNAJC24, DPY19L2, MIER3, RBAK, RP11-524C21.1, PROKR1, PAX6, TTC23L, FAM13C, ARID4B, PPIEL, ANKRD50, PTAR1,
MPDZ, NR2C2, RBBP4, XRN1, BTG1, TRAF6, FRYL, SMARCA5, SNAPC3, FGF10, KLF12, CGGBP1, CNOT2, ZFP37, SOX2, EFCAB7, PKN2, PTPRZ1, FAM76B, STAG1, MYB, ELF2, PNISR, CPSF6, TSC1,
TRMT10B, ANAPC4, TRIM13, ZNF454, SORCS3, ANKRD10, PHF3, RSRC2, TBL1XR1, TOP2B, FZD5, ID4, YTHDC1, BCLAF1, ARL5B, FBXW7, ANKRD20A2P, ZFP62, PDZK1, ARHGAP21, MARCKS, GTF2I, SH3YL1, AFF4, FBXO25,
CCDC39, PRDM10, PTPRD, LATS1, MYSM1, ASCL1, SEPSECS, BTAF1, RBM12B, CEP290, PRDM13, PLEKHA8, EIF4E3, GSK3B, ZNF140, WDR19, NPY5R, SAMTOR, ATF7IP, ATF2, CCDC88A, KIDINS220, THSD7A, ZC3H11A, RP11-488L18.6,
CFAP44, RP4-777O23.3, RPL12P30, AFDN, SLC25A36, YTHDC2, PTPRQ, NHLRC2, RLF, SPAST, NR2E1, WBP11P1, SCYL3, RCOR3, TUBE1, MPHOSPH8, TMEM161B, CTNNA3, DENND6A, UBN2, PANK3, FBXO42, EFNB2, ZNF250, PHF10,
IRAK3, CHD7, ZNF189, PIK3CA, SKIL, FNBP1L, RP11-213G2.5, ZMYM2, TRMT13, ADGRL3, CADPS2, SLCO5A1, KLHL7, RSF1, CCDC174, RSPO2, MATR3, ZBTB37, RABGAP1, EPC1, IVNS1ABP, TENT2, FAM184B, CHD1, ERV3-1
